# Synovitis

Organism: Homo sapiens
Source: Harmonizome dataset DISEASES Text-mining Gene-Disease Association Evidence Scores 2025
Set type: disease
Association: gene-disease associations from automated text-mining of biomedical literature
Measurement: association by text-mining

A connective tissue disease that results_in inflammation located_in synovial membrane that lines a synovial joint which causes pain and swelling. (Human Disease Ontology, DOID_2703)

Genes (823):
IL1B, TNF, IL6, MMP3, MMP13, CRP, ACAN, ADAMTS5, IL17A, TNFSF11, IL1A, PRTN3, ADAMTS3, ADAMTS4, CXCL8, PRG4, IL10, CD4, IFNG, COMP, MMP1, TGFB1, CD68, COL2A1, CCL2,
IL4, ACP5, IL18, PTGS2, TNFRSF11B, AGBL2, SOX9, MMP9, TLR4, CSF1, HLA-DRB1, CSF2, IL1RN, CTSK, CD8A, CCL8, IL15, IL22, IL2, GAPDH, CCL5, RUNX2, MEFV, ALB, STAT3,
TLR2, THY1, NLRP3, CDH11, ICAM1, TAC1, NFKB1, CCL3, IL13, VCAM1, PTPRC, CD86, CASP1, TIMP1, NGF, NFKBIA, CXCL10, CD163, FN1, FOXP3, PADI4, CD80, PXDNL, PXDN, CSF1R,
ACTB, AKT1, ITGAM, CD28, MRC1, CXCL12, CXCL13, FCGR3B, COL10A1, FCGR3A, HIF1A, CXCL1, TNFRSF1A, FGF2, NFATC1, BGLAP, IL17F, PTPN22, JUN, PSTPIP2, BMP2, TNFRSF10A, GDF5, PIK3CG, IL7,
PIK3CD, TNFSF13B, PIK3CB, JAK3, CCL4, JAK1, PECAM1, CD44, FGF18, CCL20, IL6R, CCR2, PIK3CA, CTLA4, CCL7, MPO, MTOR, IL1R1, LPIN2, LEP, F8, MMP2, JAK2, CD19, GPI,
IL23R, MYD88, AGBL3, SOST, TRAF6, DKK1, IGF1, STAT1, PADI2, SLC40A1, CCR6, IL17RA, RETNLB, RETN, CXCL9, CD55, CCRL2, CD34, ADIPOQ, ITGAX, HMGB1, CTNNB1, PSTPIP1, IL33, TRPV1,
TNFAIP3, IFNA1, CASP3, MMP8, CD40, OSM, IL5, SYK, COL1A1, SELE, NOD2, BMP7, CCR7, FOS, TYK2, TRIM21, MAPK3, SPP1, ENG, CX3CR1, FGF7, C3, CD40LG, NT5E, FGF9,
CCK, TLR3, SEMA3D, FGF5, NAMPT, SH3BP2, SDC1, FGF20, FGF6, CCL21, FGF16, FGF22, FGF4, PTGES, FGF17, S100A12, MMP12, CHI3L1, SIRT1, TIMP2, SNRNP70, FGF10, FGF8, IL23A, TNFAIP6,
FGF3, LTA, IL9, CXCR3, IL34, STAT4, EPAS1, CX3CL1, CCL19, IFNB1, CTSS, CSF3, FMOD, IL11, TLR9, TLR7, CCR5, BGN, SELL, TGFB3, GPT, IL36RN, HMOX1, KNG1, GSDMD,
NOS2, PPARG, CCN2, F9, SP7, FCGR1A, BCL2, HLA-B, ENO1, INS, CHUK, CXCR5, IL7R, CXCR4, COL6A3, EGF, IL32, CXCR2, TNFRSF1B, IKBKB, IHH, OSCAR, FCGR2B, MAPK8, CXCL5,
CD69, CKM, IL36R, ITGB1, FOLR2, VWF, CKB, DCSTAMP, CKMT2, CKMT1B, ANXA5, C5AR1, IDO1, TLR1, TBX21, TRAF1, IRAK1, SOCS3, MMP14, ZAP70, MIF, CD1C, PTH, FCGR2A, FLG,
CD38, FLG2, RORC, LTB, S100A9, CCL13, PTGER4, FRZB, FGF13, DCN, CD27, CALCR, PLG, TP53, SSB, SAA1, CXCL2, ELANE, BMP6, ERAP1, GPX4, IRF5, SAA2, MMP10, ITGB2,
AGER, BAX, STAT6, B2M, CCR1, MATN1, RELA, IFIH1, F3, CD274, CCL11, CILP, PDE4A, SRC, IDO2, ARG1, IL17RC, ADAMTS7, LIF, SOX5, BECN1, PDPN, CR2, SLC39A8, PFKFB3,
FBLIM1, TIMP3, ELN, PIK3C3, NCAM1, SOCS1, TRPV4, FUT4, FASLG, NFE2L2, CARD14, AOC3, CD276, PTGS1, SMAD2, ADAM17, IL2RA, IL37, PPBP, RARRES2, KIT, PTHLH, CXCL11, KITLG, TLR5,
AIM2, WNT5A, NGFR, HAS2, NTRK1, STAT5B, TNFRSF11A, STAT5A, CCL17, PLA2G2A, CAMP, HGF, HAS1, IL16, ATF3, HP, IL6ST, COL9A1, PLOD2, IBSP, CNMD, REL, IL17C, CCL18, A2M,
IL3, IL26, NLRC4, ACE, ADAMTS12, COL1A2, TSPO, RSPO2, TEK, CD83, VTN, FOXO1, SMAD3, ANGPT1, FCER1G, BMP4, ICOS, COL3A1, CTSG, CD63, IL25, CCR3, CXCR1, CD2, F2RL1,
SELP, MCAM, PIK3C2A, LYVE1, CD9, SCN10A, EIF2AK3, ITGAL, RELB, CD1D, THBS1, SAAL1, DHFR2, TLR8, MYC, LOX, PF4, MAPK1, MVK, TYROBP, IRAK4, DHFR, ATG5, MRE11, PGF,
VIP, PRF1, CYBB, TRPA1, GLB1, FAP, AP1S3, PDCD1, ASPN, XDH, CISH, LRP5, IL19, HLA-C, CXCL16, SCRG1, CASP8, CCL22, PLA2G10, TREM1, IRF4, TGFA, PCNA, PYCARD, F2,
C4A, MMP7, CTSB, HPRT1, KLRB1, ITGAV, GATA3, POMC, MERTK, IL1RAP, IRF3, FLT1, CD1B, NLRP12, IL21R, CD81, TGFBR1, CD79A, GPX3, NLRP1, KDR, GZMB, FGF1, HSPD1, BDNF,
ASIC3, VEGFC, ANXA1, MAPK14, BTK, SCARB1, RAG1, GPX7, IL38, CD36, FPR2, SCARB2, ALOX5, GPX8, IL1R2, FOXO3, HLA-DRA, GPX2, GSK3B, GPX6, GPX5, IRF1, POSTN, SPARC, ALPL,
ANKH, ULK1, TGFBR2, CREB1, KEAP1, SIRT3, C1S, HBEGF, SERPINA1, ADAM12, PTPN11, IL10RA, SERPINE1, CD1A, CD1E, IL17B, IL27RA, LTF, SIGLEC9, HSPG2, BCL6, GRN, HAMP, SOX6, FSTL1,
LCK, ERVW-1, MSMB, HSPA5, CD58, WNT3A, IL2RB, ERV3-1, ERVFRD-1, EXOSC10, RO60, PTX3, DKK2, TGFB2, ESR1, SLC25A29, PLA2G4A, GPT2, LCN2, CLU, IL17D, FGFR3, CXCL6, TNFRSF13C, TREM2,
RHOA, NOTCH1, NCF1, COL18A1, ATG4B, WNT16, CGAS, CYCS, LY96, HDAC4, SDC4, PRR4, MSTN, HAS3, TGM2, IL22RA1, C5, HDAC9, FAS, SIRT6, SPI1, IL18R1, IKBKG, PADI3, PKM,
EGFR, APOE, PPARGC1A, GREM1, NTAN1, SLC2A1, GADD45B, NRP1, GRK2, STAT2, CDKN2A, CD74, HSPA4, IL12RB1, COL11A1, RIPK1, CCN1, CD209, AHR, CD5, PTEN, TNFRSF13B, ITGB3, DPP4, IFNAR1,
SAA4, MAP3K20, TACR1, CCN6, CMKLR1, PDGFRB, H3-3B, MBL2, OCSTAMP, FLT4, THBD, TRIM33, TXNIP, ITGA2, BATF, TLR6, ALPK1, IL18BP, EDN1, IFNA2, GZMA, LGALS3, TFRC, ALOX15, MLKL,
LARS1, ICAM2, AWAT2, MAP3K7, CLEC7A, IGFBP5, IRF7, NELFCD, GIT1, ANGPT2, ADA, MRAP, SCN9A, XCL1, SERPINA12, ADIPOR1, BSG, MDM2, C4B, SFRP1, ACKR2, NOX4, MAP1LC3B, DKK3, APOA1,
PTGER3, F7, LTB4R, SMAD7, SERPINH1, MAPK9, DNTT, AGT, H3C13, OMD, H3-5, ITGA5, TIMP4, LUM, H3-4, FOLR3, GLS, IFNA17, RIPK3, IL17RE, MAF, RWDD2B, PPARA, PRDM1, TLR10,
WNT9A, DUSP1, IL10RB, CASP9, MAP2K6, TNFRSF25, NOS3, NMT1, CXCR6, IFNA13, H3C12, ADAMTS9, PLCG2, CFD, BMP5, IKBKE, PRKACB, ATP12A, VCAN, ATP4A, HSP90AA1, LMNB1, RHBDF2, PRKACG, DKK4,
ANPEP, ATG7, CD200R1, NR3C1, PRKACA, MTF1, PCDHGA12, EDNRA, OGN, SOD2, EGR1, PLAU, CCN4, IFNGR1, SIGLEC1, GAS6, CMA1, FABP4, IRF8, CD47, LBP, SLC5A12, SAA2-SAA4, HAPLN1, ENPP2,
FTH1, CFP, LBH, B3GAT1, ENTPD1, IL2RG, SUCNR1, PTPN2, SEMA3A, ADORA3, PRL, XBP1, SMAD4, GSDMA, ACR, CRTAC1, GSDME, YWHAH, DDR2, TSG101, P4HA2, DDIT4, PSMB8, ITLN1, AMBP,
C3AR1, FOLR1, MMP15, LDHA, GZMK, WNT1, AICDA, THBS2, IL24, TIRAP, NFATC2, RAG2, C1R, NFKB2, MMP19, CTSL, EP300, CEMIP, EPO, UCHL1, CD59, LOC102723996, PDGFRA, GSN, MAP2K3,
FBL, LSM2, NOG, KLRK1, NTN1, HK2, OLIG3, CD200, WNT5B, IFNA4, HLA-DQB1, H2BC21, ARG2, VSIG4, CLK2, HLA-DQA1, ADORA2A, SPHK1, WNT10B, LEPR, IZUMO1R, PDGFB, STING1, IL17RB, IRAK3,
TXN, IL3RA, SIK1, KLF4, FLT3LG, COL5A1, HYAL2, ADIPOR2, OLR1, TRAF3, MUC1, VIPR1, TMC6, CD248, ADAMTS1, PCSK6, FST, SEMA4D, PTH1R, CHI3L2, BCR, P4HA1, SIGIRR
